Organism: Canis lupus familiaris
Source: Gene Ontology annotations
Aspect: biological process
Evidence codes: IBA biological aspect of ancestor; IEA electronic annotation; ISS sequence or structural similarity

Genes annotated directly (5):
- DAXX (death domain associated protein): involved in, ISS; IEA
- RHBDD1 (rhomboid domain containing 1): involved in, IBA; IEA
- TMBIM6 (transmembrane BAX inhibitor motif containing 6): involved in, IBA; IEA
- HSPB8 (heat shock protein family B (small) member 8): involved in, IEA; IBA
- A0A8I3MQ85: involved in, IBA; IEA

Genes annotated directly: involved in, IEA (4):
- BAG3 (BAG cochaperone 3)
- OPTN (optineurin)
- ERN1 (endoplasmic reticulum to nucleus signaling 1)
- TM7SF3 (transmembrane 7 superfamily member 3)

Further genes annotated to more specific terms (45):
- HYOU1 (hypoxia up-regulated 1)
- ERO1A (endoplasmic reticulum oxidoreductase 1 alpha)
- ATF4 (activating transcription factor 4)
- HSPA5 (heat shock protein family A (Hsp70) member 5)
- RPAP2 (RNA polymerase II associated protein 2)
- ATF3 (activating transcription factor 3)
- AMFR (autocrine motility factor receptor)
- HSPD1 (heat shock protein family D (Hsp60) member 1)
- YOD1 (YOD1 deubiquitinase)
- WFS1 (wolframin ER transmembrane glycoprotein)
- TMTC4 (transmembrane O-mannosyltransferase targeting cadherins 4)
- ATF6B (activating transcription factor 6 beta)
- PTPN1 (protein tyrosine phosphatase non-receptor type 1)
- SELENOS (selenoprotein S)
- HERPUD1 (homocysteine inducible ER protein with ubiquitin like domain 1)
- EIF2S1 (eukaryotic translation initiation factor 2 subunit alpha)
- DERL3 (derlin 3)
- EDEM2 (ER degradation enhancing alpha-mannosidase like protein 2)
- VAPB (VAMP associated protein B and C)
- AATF (apoptosis antagonizing transcription factor)
- OS9 (OS9 endoplasmic reticulum lectin)
- MANF (mesencephalic astrocyte derived neurotrophic factor)
- PARP6 (poly(ADP-ribose) polymerase family member 6)
- CREB3 (cAMP responsive element binding protein 3)
- ERLEC1 (endoplasmic reticulum lectin 1)
- RNF7 (ring finger protein 7)
- SERP1 (stress associated endoplasmic reticulum protein 1)
- ERN2 (endoplasmic reticulum to nucleus signaling 2)
- EIF2AK3 (eukaryotic translation initiation factor 2 alpha kinase 3)
- TMBIM4 (transmembrane BAX inhibitor motif containing 4)
- QRICH1 (glutamine rich 1)
- DDIT3 (DNA damage inducible transcript 3)
- CDK5RAP3 (CDK5 regulatory subunit associated protein 3)
- HERPUD2 (HERPUD family member 2)
- STUB1 (STIP1 homology and U-box containing protein 1)
- PARP16 (poly(ADP-ribose) polymerase family member 16)
- ABCB10 (ATP binding cassette subfamily B member 10)
- BCL7B (BAF chromatin remodeling complex subunit BCL7B)
- SERP2 (stress associated endoplasmic reticulum protein family member 2)
- ATF6 (activating transcription factor 6)
- TSLIG1 (tRNA splicing ligase complex subunit 1)
- EDEM3 (ER degradation enhancing alpha-mannosidase like protein 3)
- XBP1 (X-box binding protein 1)
- NFE2L2 (NFE2 like bZIP transcription factor 2)
- DNAJC10 (DnaJ heat shock protein family (Hsp40) member C10)

GO term: cellular response to unfolded protein
Any process that results in a change in state or activity of a cell (in terms of movement, secretion, enzyme production, gene expression, etc.) as a result of an unfolded protein stimulus.
Identifier: GO:0034620
Parent terms: is a response to unfolded protein; is a cellular response to topologically incorrect protein
Child terms with annotated genes: endoplasmic reticulum unfolded protein response (44); mitochondrial unfolded protein response (2)
